Organism: Caenorhabditis elegans
Source: Alliance of Genome Resources curated wild-type expression

Genes expressed here (53):
- acc-4 (Acetylcholine-gated ion channel acc-4;Ligand-Gated ion Channel): (Nematoda Life Stage, in situ reporter) PMID:17612406
- acr-12 (AcetylCholine Receptor): (Nematoda Life Stage, in situ reporter) PMID:23536067
- acr-14 (AcetylCholine Receptor): (Nematoda Life Stage, in situ reporter) PMID:17612406; (Nematoda Life Stage, in situ reporter) PMID:15780142
- acr-15 (Acetylcholine receptor subunit alpha-type acr-15): (Nematoda Life Stage, in situ reporter) PMID:17612406
- acr-16 (Acetylcholine receptor subunit alpha-type acr-16): (Nematoda Life Stage, in situ reporter) PMID:15917232
- acr-2 (Acetylcholine receptor subunit beta-type acr-2): (Nematoda Life Stage, in situ reporter) PMID:20027209; (Nematoda Life Stage, in situ reporter) PMID:20962215; 1 more
- acr-5 (Acetylcholine receptor subunit alpha-type acr-5): (Nematoda Life Stage, in situ reporter) PMID:10557206
- ccdc-149 (Coiled-coil domain-containing protein 149): (Nematoda Life Stage, in situ reporter) PMID:15780142
- cho-1 (High-affinity choline transporter 1): (Nematoda Life Stage, in situ reporter) PMID:10649566
- dbl-1 (Protein dbl-1): (Nematoda Life Stage, in situ reporter) PMID:10021351
- enu-3.1 (ENhancer of Uncoordination): (Nematoda Life Stage, in situ reporter) PMID:21295567
- F55C12.4 (uncharacterized protein): (Nematoda Life Stage, in situ reporter) PMID:15780142; (Nematoda Life Stage, in situ reporter) PMID:17612406
- fmi-1 (Cadherin EGF LAG seven-pass G-type receptor fmi-1): (Nematoda Life Stage, in situ reporter) PMID:22442082
- gab-1 (Gamma-aminobutyric acid receptor subunit beta): (Nematoda Life Stage, in situ reporter) PMID:27740909
- glr-4 (GLutamate Receptor family (AMPA)): (Nematoda Life Stage, in situ reporter) PMID:25913400
- gpr-158 (G-protein coupled receptors family 3 profile domain-containing protein): (Nematoda Life Stage, in situ reporter) PMID:17612406
- inx-3 (Innexin-3): (Nematoda Life Stage, in situ reporter) PMID:19621339
- lgc-35 (Gamma-aminobutyric acid receptor subunit beta): (Nematoda Life Stage, in situ reporter) PMID:25673867
- lgc-37 (Ligand-Gated ion Channel): (Nematoda Life Stage, in situ reporter) PMID:27740909
- lgc-46 (putative ligand-gated ion channel 46): (Nematoda Life Stage, in situ reporter) PMID:17612406
- lin-14 (Protein lin-14): (Nematoda Life Stage, in situ reporter) PMID:22692424
- lin-29 (C2H2-type domain-containing protein;Zinc finger transcription factor lin-29): (adult Ce, expression assay) PMID:30599092; (L4 larva Ce, expression assay) PMID:30599092
- lin-4 (ncRNA): (Nematoda Life Stage, in situ reporter) PMID:22692424
- mab-9 (T-box protein 12): (Nematoda Life Stage, in situ reporter) PMID:15780142; (Nematoda Life Stage, in situ reporter) PMID:18358469; 1 more
- mec-12 (Detyrosinated tubulin alpha-3 chain): (Nematoda Life Stage, in situ reporter) PMID:9885292
- nanp-1 (Phosphoglycolate phosphatase): (Nematoda Life Stage, in situ reporter) PMID:17612406; (Nematoda Life Stage, in situ reporter) PMID:15780142
- ncam-1 (NCAM (neural cell adhesion molecule) homolog): (Nematoda Life Stage, in situ reporter) PMID:19341471
- nlp-21 (Neuropeptide-Like Protein): (Nematoda Life Stage, in situ reporter) PMID:17612406
- npr-22 (Neuropeptide receptor 22): (Nematoda Life Stage, in situ reporter) PMID:28847365
- pak-1 (Serine/threonine-protein kinase pak-1): (Nematoda Life Stage, in situ reporter) PMID:9535804
- plr-1 (putative E3 ubiquitin-protein ligase plr-1): (Nematoda Life Stage, in situ reporter) PMID:24401370
- rig-6 (Contactin rig-6): (Nematoda Life Stage, in situ reporter) PMID:19341471
- rpy-1 (43 kDa receptor-associated protein of the synapse homolog): (Nematoda Life Stage, in situ reporter) PMID:15780142; (Nematoda Life Stage, in situ reporter) PMID:17612406
- sphk-1 (Sphingosine kinase 1): (Nematoda Life Stage, in situ reporter) PMID:23223309
- srx-3 (7TM GPCR serpentine receptor class x (Srx) domain-containing protein): (Nematoda Life Stage, in situ reporter) PMID:29293491
- sto-4 (Stomatin-4): (Nematoda Life Stage, in situ reporter) PMID:17612406
- syg-1 (Ig-like domain-containing protein;Synaptogenesis protein syg-1): (Nematoda Life Stage, in situ reporter) PMID:19341471; (Nematoda Life Stage, in situ reporter) PMID:17612406
- syg-2 (Nephrin;Synaptogenesis protein syg-2): (Nematoda Life Stage, in situ reporter) PMID:19341471
- tba-1 (Tubulin alpha chain): (Nematoda Life Stage, in situ reporter) PMID:7742369
- tig-2 (TGF-beta family profile domain-containing protein): (Nematoda Life Stage, in situ reporter) PMID:15780142; (Nematoda Life Stage, in situ reporter) PMID:17612406
- trp-1 (Transient receptor ion channel domain-containing protein;Transient-receptor-potential-like protein): (Nematoda Life Stage, in situ reporter) PMID:15780142; (Nematoda Life Stage, in situ reporter) PMID:17612406
- twk-7 (TWiK family of potassium channels protein 7): (Nematoda Life Stage, in situ reporter) PMID:27535928
- unc-129 (BMP-like protein unc-129): (Nematoda Life Stage, in situ reporter) PMID:19169249
- unc-3 (Transcription factor unc-3): (Nematoda Life Stage, immunohistochemistry) PMID:9502737; (L1 larva Ce, immunohistochemistry) PMID:18817768
- unc-32 (V-type proton ATPase 116 kDa subunit a 1): (Nematoda Life Stage, in situ reporter) PMID:11110798
- unc-40 (Netrin receptor unc-40): (Nematoda Life Stage, in situ reporter) PMID:8861903
- unc-5 (Netrin receptor unc-5): (Nematoda Life Stage, in situ reporter) PMID:10631179
- unc-63 (Acetylcholine receptor subunit alpha-type unc-63): (Nematoda Life Stage, in situ reporter) PMID:15280391
- unc-77 (Sodium leak channel NALCN): (Nematoda Life Stage, in situ reporter) PMID:17612406; (Nematoda Life Stage, in situ reporter) PMID:15780142
- unc-8 (Degenerin unc-8): (Nematoda Life Stage, in situ reporter) PMID:9010209
- unc-9 (Innexin;Innexin unc-9): (Nematoda Life Stage, in situ reporter) PMID:19621339
- vab-8 (Kinesin-like protein vab-8): (Nematoda Life Stage, immunohistochemistry) PMID:9581759
- wrk-1 (Ig-like domain-containing protein): (Nematoda Life Stage, in situ reporter) PMID:19341471

Further genes annotated to more specific terms (37):
ceh-100 ceh-58 vab-3 lin-41 ceh-20 ceh-39 exc-7 ptl-1 ceh-82 ceh-41 ceh-74 flp-3 zfh-2 ceh-21 efn-2 ceh-38 ceh-17 ceh-18 ace-2 ceh-44 nsy-7 crim-1 mab-5 ceh-88 vab-7
ceh-48 nmgp-1 ceh-89 nhr-67 cfi-1 ceh-30 unc-17 lin-39 cnd-1 hum-2 unc-62 ceh-13

Structure: DB neuron
Neuron class of seven motoneurons that innervate dorsal muscles and have cell bodies in the ventral cord.
Identifier: WBbt:0005274
Parent terms: is a motor neuron; is a cholinergic neuron
Child terms with annotated genes: DB7 (38); DB6 (37); DB5 (39); DB4 (38); DB3 (38); DB2 (34); DB1 (34)
